# hereditary spastic paraplegia 63

Organism: Homo sapiens
Source: Rat Genome Database disease ontology annotations
Evidence codes: IAGP association of genotype and phenotype

A hereditary spastic paraplegia that has material basis in mutation in the AMPD2 gene on chromosome 1p13.

Genes annotated directly (1):
- AMPD2 (adenosine monophosphate deaminase 2): IAGP from ClinVar; IAGP from OMIM; IAGP from ClinVar PMID:16199547; 5 more

Identifier: DOID:0110814
Synonyms: autosomal recessive spastic paraplegia 63; spastic paraplegia 63; SPG63
Parent terms: is a autosomal recessive disease; is a hereditary spastic paraplegia
